Organism: Homo sapiens
Source: DisGeNET, all sources
Class: Disease or Syndrome

Score 0.3 or more (3):
FMR1, APP, AFF2

Score 0.1 to 0.3 (4):
FMR1, GRM5, NUFIP2, FMR1-IT1

Score below 0.1, mostly text-mined (187):
AFF2, ACTB, MMP9, ARSD, BDNF, FXN, PVALB, FXR1, G6PD, FXR2, FMR1-AS1, APRT, EIF4E, F9, MFAP1, PGD, PIK3CA, PIK3CB, PIK3CD, PIK3CG, PTBP1, RAC1, SRRM2, CYFIP2, RBMS3,
PNO1, MAK16, LINC01672, BMPR2, CD44, DLG3, GRIK1, GRM1, HSPG2, IDS, IGF2, IL6, LIMK1, MECP2, MLH1, MSH2, PDE4D, RPS6KB1, SDC2, SOD1, ST14, VEGFA, FOSL1, NR1H4, CYFIP1,
NCS1, SHANK1, RIC8A, CPEB1, RABEP2, BLTP1, PCSK9, ADAM10, ADARB1, ADCY1, ADCYAP1, AKT1, ALPI, ALPP, ANG, ANXA1, APOA1, AVP, BCR, BRCA2, CAT, CD47, CRHR1, DLD, DLG4,
DSCAM, RCAN1, ELAVL2, FBN1, GABPA, GABRD, GRIA2, GRN, GRIN2A, GSK3B, GSN, HTT, NRG1, HTC2, HTR2A, IAPP, IGF1, IGFALS, IRF6, KCNH1, KCNQ2, LGALS4, LMNA, CAPRIN1, MAOA,
MAS1, MBS1, MDM2, MEF2A, ATXN3, PPP1R12A, NF1, NFE2L1, NFE2L2, NHS, NNAT, NOS1, NRF1, NTRK2, NUP98, PAK1, PAX3, PDE2A, CFP, PLCG1, PPP2R5E, MAPK3, PTEN, RANGAP1, REST,
RGS4, ATXN8OS, SCN2A, SHBG, SKI, SLC1A2, SLC6A4, SLC6A8, SLC12A2, SMS, SNRPN, SPARC, SRY, STATH, STXBP1, SYN1, ICAM5, TWIST1, UBE3A, USF1, USF2, VIP, WNT7A, ST8SIA4, PKP4,
WASF1, TOP3B, NRXN1, MED12, HDAC6, ABCB6, PDLIM5, CTCF, RAI1, DSTN, CLSTN1, ARHGEF9, DICER1, SIRT1, TARDBP, BRD4, SHC2, NBEA, CHMP4A, PCA3, YTHDF2, INPP5K, MED18, CHD7, MBD5,
TWNK, KCNT1, TDRD3, MAGT1, PTPN5, DGKK, RSS, C9orf72, SLC36A1, MIR219A1, MIR510, C20orf181

Disease: Fragile X Syndrome
UMLS: C0016667
